Organism: Homo sapiens
Source: Human Phenotype Ontology gene annotations

Genes with this phenotype in their diseases (20):
- SPTBN1 (spectrin beta, non-erythrocytic 1): developmental delay, impaired speech, and behavioral abnormalities (OMIM:619475, 1/29)
- PPP2R5C (protein phosphatase 2 regulatory subunit B'gamma): Houge-Janssens syndrome 4 (OMIM:621185, 1/1)
- UBR5 (ubiquitin protein ligase E3 component n-recognin 5): neurodevelopmental disorder with speech delay and behavioral abnormalities (OMIM:621372, 1/1)
- KDM6B (lysine demethylase 6B): neurodevelopmental disorder with coarse facies and mild distal skeletal abnormalities (OMIM:618505, 4/4)
- GATAD2B (GATA zinc finger domain containing 2B): Severe intellectual disability-poor language-strabismus-grimacing face-long fingers syndrome (ORPHA:363686, occasional); severe intellectual disability-poor language-strabismus-grimacing face-long fingers syndrome (OMIM:615074, occasional)
- EMC10 (ER membrane protein complex subunit 10): neurodevelopmental disorder with dysmorphic facies and variable seizures (OMIM:619264, 2/2)
- FRYL (FRY like transcription coactivator): Pan-Chung-Bellen syndrome (OMIM:621049, 1/1)
- CRKL (CRK like proto-oncogene, adaptor protein): Distal 22q11.2 microdeletion syndrome (ORPHA:261330, occasional)
- CHD8 (chromodomain helicase DNA binding protein 8): intellectual developmental disorder with autism and macrocephaly (OMIM:615032, 1/15)
- ACBD6 (acyl-CoA binding domain containing 6): neurodevelopmental disorder with progressive movement abnormalities (OMIM:620785, 7/19)
- BCR (BCR activator of RhoGEF and GTPase): Distal 22q11.2 microdeletion syndrome (ORPHA:261330, occasional)
- ZBTB20 (zinc finger and BTB domain containing 20): Primrose syndrome (OMIM:259050, 1/8)
- KMT5B (lysine methyltransferase 5B): intellectual developmental disorder, autosomal dominant 51 (OMIM:617788, 1/7)
- NAV3 (neuron navigator 3): neurodevelopmental disorder with poor or absent speech, dysmorphic facies, and behavioral abnormalities (OMIM:621182, 1/1)
- VPS13A (vacuolar protein sorting 13 homolog A): VPS13A-related neurodegenerative disease (OMIM:200150)
- MAPK1 (mitogen-activated protein kinase 1): Distal 22q11.2 microdeletion syndrome (ORPHA:261330, occasional)
- PUF60 (poly(U) binding splicing factor 60): 8q24.3 microdeletion syndrome (ORPHA:508488, occasional)
- POGZ (pogo transposable element derived with ZNF domain): intellectual disability-microcephaly-strabismus-behavioral abnormalities syndrome (OMIM:616364, 1/5)
- ZSWIM6 (zinc finger SWIM-type containing 6): neurodevelopmental disorder with movement abnormalities, abnormal gait, and autistic features (OMIM:617865, 1/7)
- ARID2 (AT-rich interaction domain 2): Coffin-Siris syndrome 6 (OMIM:617808, 1/4)

Further genes annotated to more specific terms (13):
GNB1, KCNN2, HDC, SLITRK2, COASY, MOCS3, HNRNPC, PDGFB, PTCHD1, CEP152, SLITRK1, GRIA1, PANK2

Phenotype: Tics
Repeated, individually recognizable, intermittent movements or movement fragments that are almost always briefly suppressible and are usually associated with awareness of an urge to perform the movement.
Identifier: HP:0100033
Synonyms: Tic disorder
Parent terms: is a Compulsive behaviors
Child terms with annotated genes: Motor tics (12); Phonic tics (7)
